# PMC7614775-EMS178742-supplement-Proteomics Table 2.pdf-195-SON SON

Organism: Homo sapiens
Source: Enrichr library Rummagene transcription factors
Set type: gene sets mined from supplementary tables of open-access papers
Resource: https://rummagene.com/

Genes (53):
ACTR2 KLC4 CCDC88B CDK2 WDR7 MRPL20 DCTN2 IDH3A GMEB1 ACTL6A RAB27B ARRB2 IVD OAS2 GNA13 NUP35 TXNRD2 EIF2S3 PRPS1 THBS1 EIF2S3B XPA SLC15A4 UBR4 CLIC1
PPP2R1A PDLIM7 ZNF189 MSH3 GLCCI1 TRAF3IP3 ARFGEF2 BIRC2 OGFR SEC23B TAOK1 THADA UQCRC2 ARFGEF1 NELFE SLFN5 KAT6B FBXO38 TBL2 GPR17 TLN1 RESF1 WNK1 GMEB2 PHGDH
USP8 TBC1D1 OTUD6B

Study: PMC7614775
